Organism: Mus musculus
Source: Gene Ontology annotations
Aspect: molecular function
Evidence codes: IBA biological aspect of ancestor; IDA direct assay; IEA electronic annotation; IMP mutant phenotype; ISO sequence orthology; ISS sequence or structural similarity

Genes annotated directly (4):
- P4hb (prolyl 4-hydroxylase, beta polypeptide): contributes to, ISO; IEA
- P4ha2: enables, IDA PMID:7753822; IEA; IBA; ISO
- P4ha3: enables, IEA; ISS; IBA; ISO
- P4ha1: enables, IMP PMID:17135260; IDA PMID:7753822; IEA; IBA; 1 more

GO term: procollagen-proline 4-dioxygenase activity
Catalysis of the reaction: procollagen L-proline + 2-oxoglutarate + O2 = procollagen trans-4-hydroxy-L-proline + succinate + CO2.
Identifier: GO:0004656
Synonyms: procollagen-proline,2-oxoglutarate-4-dioxygenase activity
Parent terms: is a procollagen-proline dioxygenase activity; is a peptidyl-proline 4-dioxygenase activity
